Gene list: Thunderclap headache
Species: Homo sapiens
Database: Enrichr library Rare Diseases GeneRIF ARCHS4 Predictions
Set type: genes associated with a disease
Resource: https://www.ncbi.nlm.nih.gov/gene/about-generif

Genes (200):
ABAT, ABCA2, ABR, ACSL1, ACSM2A, ACSM5, ADH1A, ADH1B, AFM, AGXT, AK5, ALDH2, ALDH4A1, AMPD3, APOA5, APOC4-APOC2, ARG1, ARHGAP31, ARHGEF10L, ARHGEF11, ARL8A, ASPNAT, ATP2B2, ATP6V0A1, B3GAT1,
BCL2L2, BCL3, BSN, C1orf115, C1QC, C1S, C2, C4A, C6, C8A, C8B, CADM3, CAMK2A, CAMK2B, CAMKK2, CAMTA2, CD68, CEBPB, CHN1, CHRD, CLIP2, CLSTN3, CPB2, CPLX2, CTIF,
CYP27A1, CYP2C8, CYP2C9, CYP2E1, CYP4A11, DAGLA, DENND5A, DLG4, DLGAP1, DNAJB2, DNAJC6, DNM1, DOCK4, DPYS, EHD1, EPB41L1, EPB41L3, FAIM2, FCGRT, FNIP2, GABARAPL1, GABBR1, GAS7, GNAO1, GPR84,
GRIN1, GRINA, H6PD, HPCAL4, HPR, HSD17B6, ICAM1, IDS, IQSEC1, IRAK2, ITIH1, ITIH4, ITPK1, KCNA2, KCNJ9, KIAA0513, KIF5A, KLF9, LGI3, LILRB4, LILRB5, LMTK1, LRP1, LYNX1, MAOB,
MAP1A, MAP1LC3A, MAT1A, MCF2L, MGLL, MMP19, MRAS, MTURN, NAPB, NCDN, NCS1, NDRG2, NDRG4, NFASC, NGEF, NINJ1, NPTN, NUCB1, OPTN, ORM2, OTC, PACSIN1, PAH, PDE4DIP, PFKFB3,
PHLDB1, PHYHIP, PIP5K1C, PKD1, PLEKHM2, PLG, PNMA8B, PPP2R2C, PSD, RALGDS, RASSF4, RGL1, RNF19B, RP5-966M1.6, RPH3A, RUNDC3A, RUSC2, SCN1B, SCN2A, SCN2B, SDS, SEC16B, SELENOP, SEPTIN4, SERPINC1,
SIGLEC1, SIRPA, SLC12A5, SLC15A3, SLC17A7, SLC22A1, SLC22A17, SLC25A18, SLC2A2, SLC38A3, SLC43A2, SLC66A2, SLC6A1, SLC6A17, SLCO2B1, SNAP25, SNAP91, SOCS3, SOD2, SPHK1, SPSB1, SPTBN4, SRC, STX1B, STXBP1,
SV2B, SYN1, SYN2, SYP, TEF, THRA, TMBIM1, TMEM127, TMEM176A, TMOD2, TMT1A, TNIP1, TNS2, TOLLIP, TOM1, TOM1L2, TP53INP2, TPCN1, TPPP, UGT2B7, VAMP2, WBP2, ZC3H12A, ZFYVE28, ZSWIM8
